GO term: RNA 2'-O-methyltransferase activity
Species: Saccharomyces cerevisiae S288C
Database: Gene Ontology annotations
Description: Catalysis of the reaction: S-adenosyl-L-methionine + RNA = S-adenosyl-L-homocysteine + RNA containing 2'-O-methylribonucleotide.
Identifier: GO:0062105
Parent terms: is a O-methyltransferase activity; is a RNA methyltransferase activity
Child terms with annotated genes: rRNA (uridine-2'-O-ribose)-methyltransferase activity (2); rRNA (guanosine-2'-O-ribose)-methyltransferase activity (1)
Aspect: molecular function
Evidence codes: IEA electronic annotation

Genes annotated directly (3):
- MRM1 (Mrm1p): enables, IEA
- NOP1 (rRNA methyltransferase NOP1): enables, IEA
- SPB1 (27S pre-rRNA (guanosine2922-2'-O)-methyltransferase): enables, IEA

Further genes annotated to more specific terms (1):
- MRM2 (21S rRNA (uridine2791-2'-O) methyltransferase)
